Organism: Homo sapiens
Source: LncTarD

Positively regulated targets (1):
- YY1AP1 (YY1 associated protein 1): Pancreatic cancer, ceRNA(miR-607),transcriptional regulation, cell proliferation(+);cell migration(+);cell growth(+); PMID 31608998

Regulator (lncRNA or gene): LINC01559 (long independently transcribed non-coding RNA 1559)
